Relations of Homo sapiens DHX34 in curated interaction databases, through Pathway Commons

DHX34 interacts with ACE2 (BioGRID) [PMID 37499664]; ARB2A (BioGRID) [PMID 33961781]; ARG2 (BioGRID) [PMID 33961781]; CDPF1 (BioGRID) [PMID 33961781]; CSTF2T (BioGRID) [PMID 33961781]; DHX8 (BioGRID) [PMID 33961781]; DNAJA2 (BioGRID) [PMID 33961781]; EXOC8 (BioGRID) [PMID 22939629]; FARP1 (HPRD) [PMID 16169070]; FBXO38 (BioGRID) [PMID 33961781]; GSK3B (IntAct/BioGRID) [PMID 21900206]; KIF3A (IntAct/BioGRID) [PMID 26496610]; MAPK6 (IntAct/BioGRID) [PMID 26972000, 29426014]; MYC (BioGRID) [PMID 29467282]; PLEKHA4 (BioGRID) [PMID 31091453]; POLA2 (IntAct/BioGRID) [PMID 16169070]; PTGES3 (BioGRID) [PMID 33961781]; RPS6KA6 (IntAct/BioGRID) [PMID 21900206]; S100A2 (BioGRID) [PMID 33961781]; SLFN11 (BioGRID) [PMID 33536335]; TOP3B (BioGRID) [PMID 35748872]; TRIM25 (BioGRID) [PMID 29117863]; TRIM28 (BioGRID) [PMID 31753913]; TRMT2A (BioGRID) [PMID 22939629]; USP24 (BioGRID) [PMID 33961781].
DHX34 interacts with YTHDC1 (BioGRID) [PMID 34048709].